# chlamydospore formation: decreased

Organism: Candida albicans SC5314
Source: Candida Genome Database phenotype annotations

Formation of chlamydospores, which are large, asexual, one-celled spores with a thickened, refractile cell wall that are borne on the ends of suspensor cells attached to hyphae or pseudohyphae.

Genes whose perturbation gives this phenotype (9):
- BMH1 (14-3-3 family protein): reduction of function, heterozygous diploid, classical genetics, hyperfilamentation is observed under chlamydospore-inducing conditions for L231S and K51E alleles PMID:15184577; reduction of function, heterozygous diploid, classical genetics, cornmeal agar, mutant allele integrated at URA3 in bmh1 homozygous null background PMID:15549319
- CLA4 (serine/threonine protein kinase): null, homozygous diploid, classical genetics PMID:16002645
- CYR1 (adenylate cyclase): null, homozygous diploid, classical genetics PMID:27833594
- GAT1 (Gat1p): null, homozygous diploid, classical genetics PMID:27833594
- GLN3 (nitrogen-responsive transcriptional regulator): null, homozygous diploid, classical genetics PMID:27833594
- MDS3 (Mds3p): null, homozygous diploid, systematic mutation set PMID:14663094
- RAS1 (Ras family GTPase): null, homozygous diploid, classical genetics PMID:27833594
- RIM101 (alkaline-responsive transcriptional regulator): null, homozygous diploid, systematic mutation set PMID:14663094
- RIM13 (Rim13p): null, homozygous diploid, systematic mutation set PMID:14663094
